Gene set: thrombotic thrombocytopenic purpura
Species: Homo sapiens
Database: Harmonizome dataset DISEASES Text-mining Gene-Disease Association Evidence Scores
Set type: disease
Association: gene-disease associations from automated text-mining of biomedical literature
Measurement: association by text-mining

Genes (115):
ADAMTS13, VWF, CD46, THBD, CABIN1, ST8SIA2, CFH, HP, HPR, F3, F8, THBS1, TSR1, STX2, STX1A, F2, MMP25, C5, SERPINC1, SELP, PLG, TSR2, APOH, DGKE, PTGIR,
EHD4, VEGFA, POFUT2, ADAMTS1, SERPINF2, CD55, CFHR1, TFPI, PF4, F5, NCK1, ADAMTS10, ACE, PIGA, HUNK, PLAT, C5AR1, SERPINE1, MAEA, EHD3, ABO, SELE, ALB, GP1BA, HLA-C,
ITGB3, VCAM1, H2BC8, H2BC6, H2BC10, MMACHC, ADAMTS20, PROS1, ADAMTSL4, ADAMTSL2, FGL2, ACKR5, HSH2D, CFHR3, C3, SCARB2, PPIC, ADAMTS17, CD36, IFNB1, PPBP, TNF, NONO, CD79A, ITGA2B,
RBMS2, CD4, NOS3, TNNT2, SCARB1, APLN, CMIP, FKBP9, FKBP7, FKBP3, CFI, CFB, GLRA2, FKBP6, CD40LG, CD34, STAC, MPO, DSG4, SERPINA5, STX1B, RARA, MTOR, REN, LDHC,
ADAMTS4, SRRM2, FKBP2, IGHV3-9, TMPRSS13, TBXAS1, IGLV9-49, CDC27, CFHR5, SLC43A2, PLAU, FN1, PRTN3, FKBP10, DSG1
